microRNA set: chr8 74548543 74548609
Species: Homo sapiens
Database: miEAA, miRBase Cluster precursor

microRNAs (2):
hsa-mir-5681a, hsa-mir-5681b
